Organism: Mus musculus
Source: miEAA, GO Annotations indirect mature

microRNAs (5):
- mmu-miR-466k
- mmu-miR-466l-5p
- mmu-miR-466i-5p
- mmu-miR-339-3p
- mmu-miR-466d-5p

microRNA set: beta-endorphin receptor activity (GO:0004979)
